Organism: Homo sapiens
Source: Harmonizome dataset GeneRIF Biological Term Annotations
Set type: biological term
Association: gene-biological term associations from literature-supported statements describing functions of genes
Measurement: association by literature curation

Genes (344):
AATF, ABCB1, ABL1, ADM, AHR, AKT1, AKT2, AKT3, ALOX12, ALOX5, AR, ARR3, ATF1, ATF2, ATF3, ATN1, BANF1, BBC3, BCL2, BCL3, BEX2, BMP7, BRF1, CACNA1D, CASP9,
CASR, CCL2, CCN2, CCN3, CCND1, CCNE1, CCNG2, CCR2, CD164, CD274, CD4, CD40, CD40LG, CD44, CDC42, CDH1, CDK4, CDKN1B, CDKN1C, CDKN2A, CEBPB, CHUK, CLECL1, COL1A1, COP1,
COPS5, CREB1, CREBBP, CRTC1, CSF1R, CSF2, CTNNBIP1, CUL4A, CXCL10, CXCL12, CXCL8, CXCR4, CXCR6, CYP19A1, CYP2J2, DACH1, DDB1, DDIT3, DDX21, DET1, DFFA, DRAM1, DUSP5, DUSP6, DVL1,
DYRK2, ECEL1, EDNRA, EGF, EGLN3, EGR1, EIF4E, EIF4ENIF1, ELK1, ELP1, ENPP2, EP300, ERBB2, ERCC1, ERCC2, ERCC6, ERG, ERN1, ESR1, ETS1, ETS2, ETV1, ETV4, F13A1, FABP4,
FAS, FASLG, FBXW7, FGD1, FGF2, FGF7, FGFR4, FOS, FOSB, FOSL1, FOSL2, FOXO3, FTH1, FZD7, FZD8, GAS6, GATA1, GATA2, GCG, GCLC, GDNF, GLI1, GPS1, GSK3B, HBG2,
HDAC3, HEY1, HGF, HIPK1, HIPK3, HNF4A, HPGDS, HSD3B2, HSP90AA1, HSPA4, HTR1A, HTRA2, IAPP, ICAM1, IGF1, IGFBP6, IL18, IL1B, IL2, IL27, IL4, IL6, IPO13, IRAK1, IRF3,
ITGA5, ITGB1, IVL, JDP2, JUN, JUNB, JUND, KAT2B, KDM2B, KDR, KIR2DL1, KIR2DL3, KLF4, KLHL2, KRIT1, KRT16, KRT8, LEF1, LGALS1, LORICRIN, MAD2L2, MAOB, MAP2K1, MAP2K2, MAP2K4,
MAP2K7, MAP3K1, MAP3K11, MAP3K2, MAP3K5, MAP3K7, MAP3K8, MAP4K1, MAPK1, MAPK10, MAPK12, MAPK14, MAPK15, MAPK3, MAPK8, MAPK8IP1, MAPK8IP3, MAPK9, MAPT, MEF2A, MEF2D, MIF, MIR155HG, MIR21, MITF,
MMP1, MMP10, MMP13, MMP2, MMP20, MMP3, MSH2, MTHFR, MUC2, MUC4, MVP, MYC, NANOGP1, NCK1, NCSTN, NF2, NFATC1, NFATC2, NFIX, NFKB1, NGFR, NOS2, NOS3, NOTCH1, NOTCH2,
NOX4, NPM1, NR0B2, NR5A1, NR5A2, PAGE4, PDCD4, PDPK1, PES1, PIK3CA, PIK3CB, PIK3CG, PIN1, PKD1, PLA2G4A, PLAU, PLAUR, PLEKHO1, PLK3, PML, POLH, POLI, POSTN, PPM1D, PPP2CA,
PRKCA, PRKCB, PRKCD, PRKCH, PRKD1, PRKRA, PSEN1, PSMD10, PSMD14, PTEN, PTGER2, PTGER3, PTGS2, PTK2, PTN, PTPN11, RAC1, RACK1, RAD18, RAF1, RAPGEF3, RARA, RARB, RARG, RASSF1,
RBX1, RELA, RHBDD1, RHOA, RHOB, RHOC, RIPK2, RNASEL, RNF187, ROCK1, RPS6KB1, RTN4, RXRA, S100A9, SDCBP, SERPINB4, SFRP5, SHBG, SIAH2, SIRT1, SKI, SMAD2, SMAD3, SMARCA4, SNAI2,
SOCS1, SOCS3, SOX2, SP1, SP3, SPAG9, SPARC, SPP1, SRC, SREK1, STAR, STAT3, STAT6, STK3, STMN2, SYK, TAF1, TAF7, TAOK1, TBP, TCF7L2, TFF1, TGIF1, TGM2, TLR2,
TNF, TNFRSF11A, TNFRSF1A, TNFSF13B, TP53, TP63, TP73, TRAF3IP3, TRAF4, TRAF6, UGT2B15, VCAM1, VDR, VRK1, WWOX, XRCC1, YBX1, YTHDC2, ZNF394

Gene list: cjun
